Cerebral cortex myoclonus
Homo sapiens, DisGeNET, all sources

UMLS: C3698239
Class: Disease or Syndrome

Score 0.1 to 0.3 (4):
ASAH1 CASR GNA11 PGM3

Score below 0.1, mostly text-mined (10):
- HRES1 (HTLV-1 related endogenous sequence (pseudogene))
- LCN2 (lipocalin 2)
- MECP2 (methyl-CpG binding protein 2)
- NEU1 (neuraminidase 1)
- PRNP (prion protein (Kanno blood group))
- UBE3A (ubiquitin protein ligase E3A)
- CDK5R1 (cyclin dependent kinase 5 regulatory subunit 1)
- TPPP (tubulin polymerization promoting protein)
- TMED9 (transmembrane p24 trafficking protein 9)
- ACMSD (aminocarboxymuconate semialdehyde decarboxylase)
